Organism: Homo sapiens
Source: Enrichr library DisGeNET
Set type: genes associated with a disease
Resource: https://www.disgenet.org

Genes (9):
- ACHE (acetylcholinesterase (Yt blood group))
- ADORA2A (adenosine A2a receptor)
- ADRB2 (adrenoceptor beta 2)
- ATP7A (ATPase copper transporting alpha)
- CHRM4 (cholinergic receptor muscarinic 4)
- CYP2D6 (cytochrome P450 family 2 subfamily D member 6 (gene/pseudogene))
- HTR1A (5-hydroxytryptamine receptor 1A)
- SCN8A (sodium voltage-gated channel alpha subunit 8)
- TRH (thyrotropin releasing hormone)

Gene set: Tremor, Neonatal
